# nuclear-transcribed mRNA catabolic process, exonucleolytic (GO:0000291)

Organism: Danio rerio
Source: FishEnrichr library GO Biological Process 2018
Set type: genes annotated to a Gene Ontology biological process

Genes (11):
exosc4, exosc3, cnot7, cnot8, exosc8, exosc2, exosc7, exosc6, exosc5, polr2g, exosc9
